mesoderm
Mus musculus, Alliance of Genome Resources curated wild-type expression

Identifier: EMAPA:35987
Parent terms: is a germ layer
Child terms with annotated genes: embryo mesoderm (699); extraembryonic mesoderm (145)
Aspect: anatomical structure
Further genes annotated only to more specific terms: 742

Genes expressed here (17):
- Arid1a (AT-rich interaction domain 1A): (TS11, RNA in situ) PMID:21647563
- Arid1b (AT-rich interaction domain 1B): (TS11, RNA in situ) PMID:21647563
- Clcn3 (chloride channel, voltage-sensitive 3): (TS21, RNA in situ) PMID:7665160
- Col3a1 (collagen, type III, alpha 1): (TS13, RNA in situ) PMID:8785585
- Cripto (cripto, EGF-CFC family member): (TS11, RNA in situ) PMID:27026076
- Eomes (eomesodermin): (TS11, RNA in situ) PMID:28839193
- Fn1 (fibronectin 1): (TS10, immunohistochemistry) PMID:26845241; (TS12, RNA in situ) PMID:26845241
- Has2 (hyaluronan synthase 2): (TS14, immunohistochemistry) PMID:24057227
- Hes5 (hes family bHLH transcription factor 5): (TS10, RNA in situ) PMID:28648899
- Hoxb3 (homeobox B3): (TS14, RNA in situ) PMID:9144291
- Itga5 (integrin alpha 5 (fibronectin receptor alpha)): (TS10, immunohistochemistry) PMID:26845241; (TS12, immunohistochemistry) PMID:26845241
- Mest (mesoderm specific transcript): (TS11, RNA in situ)
- Nr6a1 (nuclear receptor subfamily 6, group A, member 1): (TS11, RNA in situ) PMID:9323461
- Pcsk6 (proprotein convertase subtilisin/kexin type 6): (TS20, RNA in situ) PMID:9291583
- Pou5f1 (POU domain, class 5, transcription factor 1): (TS11, immunohistochemistry) PMID:18213575
- Spry4 (sprouty RTK signaling antagonist 4): (TS09, knock-in reporter) PMID:29964027
- T (brachyury, T-box transcription factor T): (TS11, RNA in situ) PMID:28174238; (TS11, RNA in situ) PMID:27026076; 2 more
